GO0033205 cell cycle cytokinesis
Homo sapiens, miEAA, miRWalk GO mature

microRNAs (38):
- hsa-miR-30c-5p
- hsa-miR-146a-5p
- hsa-miR-372-3p
- hsa-miR-128-3p
- hsa-miR-455-3p
- hsa-miR-424-5p
- hsa-miR-25-3p
- hsa-miR-92b-3p
- hsa-miR-302b-3p
- hsa-miR-124-3p
- hsa-let-7e-5p
- hsa-miR-421
- hsa-miR-21-5p
- hsa-miR-373-3p
- hsa-miR-1-3p
- hsa-miR-92a-3p
- hsa-miR-215-5p
- hsa-miR-193b-3p
- hsa-let-7b-5p
- hsa-miR-222-3p
- hsa-miR-335-5p
- hsa-miR-221-3p
- hsa-miR-26b-5p
- hsa-miR-331-3p
- hsa-miR-192-5p
- hsa-miR-93-3p
- hsa-miR-16-5p
- hsa-miR-27a-3p
- hsa-miR-122-5p
- hsa-miR-138-5p
- hsa-miR-29b-3p
- hsa-miR-197-3p
- hsa-miR-96-5p
- hsa-miR-30a-5p
- hsa-miR-223-3p
- hsa-miR-1245a
- hsa-miR-106b-5p
- hsa-miR-132-3p
